Class I PI3K signaling events mediated by Akt
Rattus norvegicus, NCI-Nature Pathway Interaction Database, Enrichment Map gene sets

Note: members projected from human orthologs

Genes (32):
Akt1 Akt2 Akt3 Bad Bcl2l1 Casp9 Cdkn1a Cdkn1b Chuk Foxo1 Foxo3 Foxo4 Gsk3a Gsk3b Hsp90aa1 Kpna1 Mapkap1 Mlst8 Mtor Pdpk1 Prkaca Prkdc Raf1 Rictor Sfn
Slc2a4 Src Ywhab Ywhae Ywhag Ywhah Ywhaz
